# Jerky head movements

Organism: Homo sapiens
Source: Human Phenotype Ontology gene annotations

Genes with this phenotype in their diseases (10):
- PRNP (prion protein (Kanno blood group)): Huntington disease-like 1 (ORPHA:157941, occasional)
- GABRA1 (gamma-aminobutyric acid type A receptor subunit alpha1): Childhood absence epilepsy (ORPHA:64280, very rare)
- VAMP1 (vesicle associated membrane protein 1): Autosomal dominant spastic ataxia type 1 (ORPHA:251282, frequent)
- CACNA1H (calcium voltage-gated channel subunit alpha1 H): Childhood absence epilepsy (ORPHA:64280, very rare)
- GABRB3 (gamma-aminobutyric acid type A receptor subunit beta3): Childhood absence epilepsy (ORPHA:64280, very rare)
- GABRG2 (gamma-aminobutyric acid type A receptor subunit gamma2): Childhood absence epilepsy (ORPHA:64280, very rare)
- MAPT (microtubule associated protein tau): Progressive supranuclear palsy-corticobasal syndrome (ORPHA:240103, occasional)
- PIGT (phosphatidylinositol glycan anchor biosynthesis class T): Intellectual disability-seizures-hypophosphatasia-ophthalmic-skeletal anomalies syndrome (ORPHA:369837, occasional)
- JRK (Jrk helix-turn-helix protein): Childhood absence epilepsy (ORPHA:64280, very rare)
- DLAT (dihydrolipoamide S-acetyltransferase): pyruvate dehydrogenase E2 deficiency (OMIM:245348, 1/2)

Identifier: HP:0006961
Synonyms: Head jerking; Jerking head movements
Parent terms: is a Abnormal head movements
